# negative regulation of natural killer cell activation (GO:0032815)

Organism: Homo sapiens
Source: miEAA, GO Annotations indirect mature

microRNAs (138):
- hsa-miR-1234-3p
- hsa-miR-1278
- hsa-miR-1297
- hsa-miR-1304-3p
- hsa-miR-1306-5p
- hsa-miR-1468-3p
- hsa-miR-150-5p
- hsa-miR-1827
- hsa-miR-186-3p
- hsa-miR-188-5p
- hsa-miR-1915-3p
- hsa-miR-197-3p
- hsa-miR-204-5p
- hsa-miR-211-5p
- hsa-miR-2392
- hsa-miR-26a-5p
- hsa-miR-26b-5p
- hsa-miR-302a-3p
- hsa-miR-302b-3p
- hsa-miR-302c-3p
- hsa-miR-302d-3p
- hsa-miR-302e
- hsa-miR-3074-5p
- hsa-miR-31-5p
- hsa-miR-3145-5p
- hsa-miR-3147
- hsa-miR-323b-3p
- hsa-miR-329-3p
- hsa-miR-34a-3p
- hsa-miR-3613-3p
- hsa-miR-3617-3p
- hsa-miR-362-3p
- hsa-miR-3622a-3p
- hsa-miR-3622b-3p
- hsa-miR-3660
- hsa-miR-3691-3p
- hsa-miR-372-3p
- hsa-miR-373-3p
- hsa-miR-383-3p
- hsa-miR-383-5p
- hsa-miR-3929
- hsa-miR-3938
- hsa-miR-3941
- hsa-miR-3942-3p
- hsa-miR-411-5p
- hsa-miR-425-3p
- hsa-miR-4257
- hsa-miR-4293
- hsa-miR-4310
- hsa-miR-4425
- hsa-miR-4433a-3p
- hsa-miR-4465
- hsa-miR-4478
- hsa-miR-450b-3p
- hsa-miR-4524a-3p
- hsa-miR-4524b-3p
- hsa-miR-4526
- hsa-miR-4649-3p
- hsa-miR-4684-5p
- hsa-miR-4707-3p
- hsa-miR-4716-5p
- hsa-miR-4722-5p
- hsa-miR-4726-3p
- hsa-miR-4738-3p
- hsa-miR-4755-5p
- hsa-miR-4768-3p
- hsa-miR-4768-5p
- hsa-miR-4772-3p
- hsa-miR-4772-5p
- hsa-miR-4780
- hsa-miR-4786-5p
- hsa-miR-485-5p
- hsa-miR-5006-3p
- hsa-miR-5089-5p
- hsa-miR-520a-3p
- hsa-miR-520b-3p
- hsa-miR-520c-3p
- hsa-miR-520d-3p
- hsa-miR-520e-3p
- hsa-miR-520f-3p
- hsa-miR-520g-3p
- hsa-miR-520h
- hsa-miR-544b
- hsa-miR-548ae-3p
- hsa-miR-548ah-3p
- hsa-miR-548aj-3p
- hsa-miR-548am-3p
- hsa-miR-548aq-3p
- hsa-miR-548j-3p
- hsa-miR-548p
- hsa-miR-548x-3p
- hsa-miR-5695
- hsa-miR-603
- hsa-miR-619-5p
- hsa-miR-623
- hsa-miR-636
- hsa-miR-6501-3p
- hsa-miR-6504-3p
- hsa-miR-6513-3p
- hsa-miR-6513-5p
- hsa-miR-665
- hsa-miR-6728-5p
- hsa-miR-6736-3p
- hsa-miR-6746-5p
- hsa-miR-6764-5p
- hsa-miR-6765-3p
- hsa-miR-6771-5p
- hsa-miR-6778-3p
- hsa-miR-6780b-3p
- hsa-miR-6787-3p
- hsa-miR-6808-5p
- hsa-miR-6809-3p
- hsa-miR-6817-3p
- hsa-miR-6823-5p
- hsa-miR-6832-3p
- hsa-miR-6832-5p
- hsa-miR-6833-3p
- hsa-miR-6840-3p
- hsa-miR-6847-5p
- hsa-miR-6849-3p
- hsa-miR-6866-3p
- hsa-miR-6873-3p
- hsa-miR-6884-5p
- hsa-miR-6890-3p
- hsa-miR-6893-5p
- hsa-miR-7107-5p
- hsa-miR-7110-3p
- hsa-miR-7152-5p
- hsa-miR-7154-5p
- hsa-miR-7157-5p
- hsa-miR-7160-5p
- hsa-miR-7162-3p
- hsa-miR-769-3p
- hsa-miR-7977
- hsa-miR-8060
- hsa-miR-8062
- hsa-miR-8485
- hsa-miR-940
